Organism: Homo sapiens
Source: Enrichr library Rummagene transcription factors
Set type: gene sets mined from supplementary tables of open-access papers
Resource: https://rummagene.com/

Genes (37):
ADD3, ADNP, AGK, ARHGDIB, ATP6V1H, CCAR1, CD74, CDK11A, CDK11B, CHORDC1, CHTOP, COPS5, CPQ, FUCA1, GAA, GALK1, GAP43, GOLPH3, IQGAP2, JPT1, MTREX, MYO1E, NCBP1, NDUFA5, NFKB1,
NIFK, NSUN2, OLFML3, OXSR1, PRTG, RCC1, SEC24C, SERPINA5, SLC35F6, SNX1, SUMF2, VPS4A

Set: PMC9512672-mmc3.xlsx-EC2 Exclusive proteins-Unnamed 4 TCF15
Study: PMC9512672
